Organism: Homo sapiens
Source: Harmonizome dataset DisGeNET Gene-Disease Associations
Set type: disease
Association: gene-disease associations curated from genetic association studies
Measurement: genetic association by data aggregation from genome-wide association and other genetic association studies

Genes (34):
- PHGDH (phosphoglycerate dehydrogenase)
- DYNC1H1 (dynein cytoplasmic 1 heavy chain 1)
- BUB1B (BUB1 mitotic checkpoint serine/threonine kinase B)
- CASK (calcium/calmodulin dependent serine protein kinase)
- WDR62 (WD repeat domain 62)
- ZC4H2 (zinc finger C4H2-type containing)
- CLPB (ClpB family mitochondrial disaggregase)
- PLK4 (polo like kinase 4)
- TSEN54 (tRNA splicing endonuclease subunit 54)
- TBCD (tubulin folding cofactor D)
- NDE1 (nudE neurodevelopment protein 1)
- TCF4 (transcription factor 4)
- TSEN34 (tRNA splicing endonuclease subunit 34)
- AP4M1 (adaptor related protein complex 4 subunit mu 1)
- TSEN2 (tRNA splicing endonuclease subunit 2)
- CEP63 (centrosomal protein 63)
- KIF2A (kinesin family member 2A)
- STAMBP (STAM binding protein)
- SLC2A1 (solute carrier family 2 member 1)
- TUBG1 (tubulin gamma 1)
- FOXG1 (forkhead box G1)
- ORC1 (origin recognition complex subunit 1)
- H4C3 (H4 clustered histone 3)
- DONSON (DNA replication fork stabilization factor DONSON)
- SIN3A (SIN3 transcription regulator family member A)
- MFSD2A (MFSD2 lysolipid transporter A, lysophospholipid)
- PNKP (polynucleotide kinase 3'-phosphatase)
- KIF5C (kinesin family member 5C)
- DNM1L (dynamin 1L)
- TRAIP (TRAF interacting protein)
- ERCC6 (ERCC excision repair 6, chromatin remodeling factor)
- PQBP1 (polyglutamine binding protein 1)
- DNMT3A (DNA methyltransferase 3 alpha)
- KIFBP (kinesin family binding protein)

Gene list: Severe Congenital Microcephaly
Link: https://www.disgenet.org/browser/0/1/0/C3853041
